Gene set: RGS1
Species: Homo sapiens
Database: Harmonizome dataset Pathway Commons Protein-Protein Interactions
Description: regulator of G-protein signaling 1. This gene encodes a member of the regulator of G-protein signalling family. This protein is located on the cytosolic side of the plasma membrane and contains a conserved, 120 amino acid motif called the RGS domain. The protein attenuates the signalling activity of G-proteins by binding to activated, GTP-bound G alpha subunits and acting as a GTPase activating protein (GAP), increasing the rate of conversion of the GTP to GDP. This hydrolysis allows the G alpha subunits to bind G beta/gamma subunit heterodimers, forming inactive G-protein heterotrimers, thereby terminating the signal. [provided by RefSeq, Jul 2008] (NCBI Entrez Gene Database, 5996)
Link: http://www.ncbi.nlm.nih.gov/gene/5996
Set type: interacting protein
Association: protein-protein associations from low-throughput or high-throughput protein-protein interaction data
Measurement: association by data aggregation

Genes (28):
- APP (amyloid beta precursor protein)
- BCAR1 (BCAR1 scaffold protein, Cas family member)
- CD247 (CD247 molecule)
- CD3D (CD3 delta subunit of T-cell receptor complex)
- CD3E (CD3 epsilon subunit of T-cell receptor complex)
- CD3G (CD3 gamma subunit of T-cell receptor complex)
- CD4 (CD4 molecule)
- FUNDC2 (FUN14 domain containing 2)
- GDE1 (glycerophosphodiester phosphodiesterase 1)
- GIPC1 (GIPC PDZ domain containing family member 1)
- GNA11 (G protein subunit alpha 11)
- GNA14 (G protein subunit alpha 14)
- GNA15 (G protein subunit alpha 15)
- GNAI1 (G protein subunit alpha i1)
- GNAI2 (G protein subunit alpha i2)
- GNAI3 (G protein subunit alpha i3)
- GNAO1 (G protein subunit alpha o1)
- GNAQ (G protein subunit alpha q)
- HAX1 (HCLS1 associated protein X-1)
- HLA-DRA (major histocompatibility complex, class II, DR alpha)
- HLA-DRB1 (major histocompatibility complex, class II, DR beta 1)
- LCK (LCK proto-oncogene, Src family tyrosine kinase)
- LRRK2 (leucine rich repeat kinase 2)
- MAP3K12 (mitogen-activated protein kinase kinase kinase 12)
- PTK2 (protein tyrosine kinase 2)
- PXN (paxillin)
- TSC22D1 (TSC22 domain family member 1)
- UTP14A (UTP14A small subunit processome component)
